GO term: CMG complex
Species: Gallus gallus
Database: Gene Ontology annotations
Description: A protein complex that contains the GINS complex, Cdc45p, and the heterohexameric MCM complex, and that is involved in unwinding DNA during replication.
Identifier: GO:0071162
Synonyms: unwindosome
Parent terms: is a DNA replication preinitiation complex; part of nuclear chromosome
Aspect: cellular component
Evidence codes: IBA biological aspect of ancestor; IEA electronic annotation; ISS sequence or structural similarity

Genes annotated directly (5):
- GINS1 (GINS complex subunit 1): part of, IBA; IEA
- GINS3 (GINS complex subunit 3): part of, IEA
- MCM2 (minichromosome maintenance complex component 2): part of, IEA
- MCM3 (minichromosome maintenance complex component 3): part of, IEA; ISS
- MCM6 (minichromosome maintenance complex component 6): part of, IEA
